# negative regulation of intrinsic apoptotic signaling pathway in response to osmotic stress

Organism: Gallus gallus
Source: Gene Ontology annotations
Aspect: biological process
Evidence codes: IEA electronic annotation

Any process that stops, prevents or reduces the frequency, rate or extent of intrinsic apoptotic signaling pathway in response to osmotic stress.

Genes annotated directly (1):
- YBX3 (Y-box binding protein 3): involved in, IEA

Identifier: GO:1902219
Synonyms: down regulation of intrinsic apoptotic signaling pathway in response to osmotic stress; down-regulation of intrinsic apoptotic signaling pathway in response to osmotic stress; downregulation of intrinsic apoptotic signaling pathway in response to osmotic stress
Parent terms: is a regulation of intrinsic apoptotic signaling pathway in response to osmotic stress; is a negative regulation of intrinsic apoptotic signaling pathway
Regulates: negatively regulates intrinsic apoptotic signaling pathway in response to osmotic stress
